# Eicosanoid metabolism via cytochrome P450 monooxygenases pathway

Organism: Homo sapiens
Source: Harmonizome dataset WikiPathways Pathways 2024
Set type: pathway
Association: protein-pathway associations from curated pathways
Measurement: association by literature curation

Genes (9):
CYP2C18 CYP4F12 PPARG CYP2C8 CYP4A22 CYP4A11 PPARA CYP4F2 EPHX2

Link: https://www.wikipathways.org/pathways/WP4720.html
